Organism: Homo sapiens
Source: Enrichr library Azimuth 2023
Set type: marker genes of a cell type
Resource: https://azimuth.hubmapconsortium.org/

Genes (9):
- FCGR3A (Fc gamma receptor IIIa)
- SH2D1B (SH2 domain containing 1B)
- IL18RAP (interleukin 18 receptor accessory protein)
- GNLY (granulysin)
- XCL1 (X-C motif chemokine ligand 1)
- FASLG (Fas ligand)
- EOMES (eomesodermin)
- FCER1G (Fc epsilon receptor Ig)
- XCL2 (X-C motif chemokine ligand 2)

Set: Tonsil-L2-CD16-CD56- NK
